Structure: renal tubule
Species: Mus musculus
Database: Alliance of Genome Resources curated wild-type expression
Identifier: EMAPA:27782
Parent terms: part of metanephros; part of early nephron
Child terms with annotated genes: cortical renal tubule (630); early proximal tubule (5); early distal tubule (2); renal connecting tubule of capillary loop nephron (13); renal tubule epithelium (6); renal straight tubule (1); renal tubule basement membrane (4); proximal straight tubule (156)
Aspect: anatomical structure
Further genes annotated only to more specific terms: 568

Genes expressed here (211):
- Acan: (TS23, immunohistochemistry) PMID:16061471
- Acly: (TS28, knock-in reporter) PMID:14662765
- Acss2: (TS27, RNA in situ) PMID:12049778
- Acvr2b: (TS21, RNA in situ) PMID:7748787
- Adamts1: (TS24, RNA in situ) PMID:12049787; (TS23, immunohistochemistry) PMID:16061471
- Adamts5: (TS28, knock-in reporter)
- Adipor2: (TS28, knock-in reporter)
- Aff3: (TS21, RNA in situ) PMID:12079280
- Agrn: (TS26, knock-in reporter) PMID:11018052
- Ahr: (TS24, immunohistochemistry) PMID:8589437; (TS23, immunohistochemistry) PMID:8589437
- Aldob: (TS22, RNA in situ) PMID:17626619
- Aqp1: (TS27, immunohistochemistry) PMID:18600340; (TS25, immunohistochemistry) PMID:18600340; 1 more
- Arl13b: (TS26, immunohistochemistry) PMID:19776033
- Arvcf: (TS23, immunohistochemistry) PMID:18600340; (TS25, immunohistochemistry) PMID:18600340; 1 more
- Aspm: (TS24, RNA in situ) PMID:12351193
- Atp6v1b1 (ATPase, H+ transporting, lysosomal V1 subunit B1): (TS24, RNA in situ) PMID:7945239
- Atp8a1: (TS28, knock-in reporter)
- Baiap2: (TS25, RNA in situ) PMID:21406566
- Bax: (TS27, immunohistochemistry) PMID:22389723; (TS24, immunohistochemistry) PMID:22389723; 1 more
- Bcl2: (TS24, immunohistochemistry) PMID:22389723; (TS28, immunohistochemistry) PMID:22389723; 1 more
- Bcs1l: (TS27, immunohistochemistry) PMID:17049929
- Bicc1: (TS27, immunohistochemistry) PMID:24594709
- Bmp7: (TS27, knock-in reporter) PMID:17943079; (TS22, RNA in situ) PMID:7605753
- Brk1: (TS28, knock-in reporter) PMID:20861187
- Ca12: (TS28, immunohistochemistry) PMID:16719910
- Ca9: (TS28, immunohistochemistry) PMID:16719910
- Calb1: (TS22, immunohistochemistry) PMID:1286620; (TS22, immunohistochemistry) PMID:18189147; 5 more
- Ccn2: (TS24, immunohistochemistry) PMID:18481203
- Ccn5: (TS24, immunohistochemistry) PMID:18481203
- Cdh1: (TS24, immunohistochemistry) PMID:12095915; (TS22, immunohistochemistry) PMID:3539943
- Cdh11: (TS23, RNA in situ) PMID:21491542
- Cdh2: (TS22, immunohistochemistry) PMID:9240562
- Cdh3 (cadherin 3): (TS22, immunohistochemistry) PMID:3539943
- Cdh6: (TS24, immunohistochemistry) PMID:24550112
- Cdkn1c: (TS21, immunohistochemistry) PMID:11677056; (TS23, immunohistochemistry) PMID:11677056
- Ceacam1: (TS23, immunohistochemistry) PMID:8896983
- Celsr2 (cadherin, EGF LAG seven-pass G-type receptor 2): (TS28, knock-in reporter)
- Cep164: (TS28, knock-in reporter) PMID:31990917; (TS27, knock-in reporter) PMID:31990917
- Cep43: (TS25, immunohistochemistry) PMID:29982567
- Chrdl1: (TS28, RNA in situ) PMID:11401399
- Clic4: (TS23, immunohistochemistry) PMID:26786190
- Clu (clusterin): (TS26, RNA in situ) PMID:8354695; (TS24, RNA in situ) PMID:8354695; 1 more
- Crim1: (TS23, knock-in reporter) PMID:17106887
- Crispld2: (TS28, immunohistochemistry) PMID:18757743
- Cthrc1: (TS28, immunohistochemistry) PMID:16678498
- Ctnnbip1: (TS21, immunohistochemistry) PMID:17803964
- Ctsh (cathepsin H): (TS23, immunohistochemistry) PMID:17500053
- Dip2a (disco interacting protein 2 homolog A): (TS28, knock-in reporter) PMID:26605542
- Dll1: (TS23, knock-in reporter) PMID:10473134; (TS21, knock-in reporter) PMID:10473134; 1 more
- Dpp8 (dipeptidylpeptidase 8): (TS25, RNA in situ) PMID:19581630
- Dspp: (TS24, immunohistochemistry) PMID:16937369; (TS23, immunohistochemistry) PMID:16937369; 1 more
- Dstyk: (TS26, immunohistochemistry) PMID:23862974; (TS28, immunohistochemistry) PMID:23862974
- Egfr: (TS24, immunohistochemistry) PMID:12095915
- Emg1: (TS23, RNA in situ) PMID:20858271; (TS21, RNA in situ) PMID:20858271
- Emx2: (TS21, RNA in situ) PMID:1352754
- Epcam: (TS27, immunohistochemistry) PMID:18025791
- Esrra: (TS28, knock-in reporter)
- Ezh2: (TS22, immunohistochemistry) PMID:21630475; (TS26, immunohistochemistry) PMID:21630475
- F3: (TS22, immunohistochemistry) PMID:8686734; (TS28, immunohistochemistry) PMID:16409465; 3 more
- Fga: (TS27, immunohistochemistry) PMID:9788960
- Fgb (fibrinogen beta chain): (TS27, immunohistochemistry) PMID:9788960
- Fgfbp1: (TS24, immunohistochemistry) PMID:11819092
- Fgfr1: (TS24, RNA in situ) PMID:1315677
- Fgfrl1: (TS26, RNA in situ) PMID:22432025
- Fgg: (TS27, immunohistochemistry) PMID:9788960
- Fhl1: (TS23, RNA in situ) PMID:18346943
- Flt1: (TS24, immunohistochemistry) PMID:41015105
- Fn1: (TS24, immunohistochemistry) PMID:8937746; (TS23, immunohistochemistry) PMID:8937746; 1 more
- Fosl2: (TS23, RNA in situ) PMID:7700631; (TS23, immunohistochemistry) PMID:7700631
- Frs2: (TS22, RNA in situ) PMID:15094036
- Frs3: (TS22, RNA in situ) PMID:15094036
- Frzb: (TS25, RNA in situ) PMID:9178261
- Fstl1: (TS25, immunohistochemistry) PMID:20861081
- Fzd1: (TS28, knock-in reporter)
- Fzd8 (frizzled class receptor 8): (TS28, knock-in reporter)
- Gabbr1: (TS28, knock-in reporter)
- Gata2: (TS28, knock-in reporter) PMID:15542836
- Gata3: (TS28, knock-in reporter) PMID:27296697
- Glis1: (TS28, RNA in situ) PMID:12385751
- Gpc4: (TS23, RNA in situ) PMID:7657705; (TS24, RNA in situ) PMID:7657705
- Gpx1: (TS25, RNA in situ) PMID:15789223
- Gpx2 (glutathione peroxidase 2): (TS26, RNA in situ) PMID:21323725; (TS25, RNA in situ) PMID:21323725; 4 more
- Gpx3: (TS23, immunohistochemistry) PMID:21948268; (TS21, RNA in situ) PMID:21948268; 9 more
- Grb10: (TS22, RNA in situ) PMID:12829789; (TS22, immunohistochemistry) PMID:12829789
- Grb7: (TS22, immunohistochemistry) PMID:39343875
- Greb1l: (TS27, RNA in situ) PMID:29100091
- Grk5: (TS28, knock-in reporter)
- Grn: (TS24, RNA in situ) PMID:12889069
- Gsk3b: (TS28, knock-in reporter)
- Hectd1: (TS28, knock-in reporter) PMID:31301385
- Hephl1: (TS28, immunohistochemistry) PMID:20685892
- Hnf4a: (TS21, RNA in situ) PMID:8052626
- Hoxb5 (homeobox B5): (TS24, RNA in situ) PMID:2458220
- Hoxd3: (TS25, RNA in situ) PMID:8710855
- Hoxd9: (TS22, RNA in situ) PMID:2569970
- Hpn: (TS23, RNA in situ) PMID:12744720
- Hs3st3b1: (TS21, RNA in situ)
- Hsp90b1: (TS21, immunohistochemistry) PMID:9363855
- Hspg2: (TS21, immunohistochemistry) PMID:9337134
- Hyal1: (TS28, immunohistochemistry) PMID:38490466
- Igf1r: (TS27, RNA in situ) PMID:8234298
- Igf2bp1: (TS25, immunohistochemistry) PMID:15121863
- Ihh: (TS23, RNA in situ) PMID:12385751
- Irx1: (TS28, knock-in reporter) PMID:28746823
- Ism1: (TS28, immunohistochemistry) PMID:24675886
- Itga6: (TS22, RNA in situ) PMID:9013328; (TS22, immunohistochemistry) PMID:9013328
- Kcnh5: (TS28, knock-in reporter)
- Kdr: (TS24, immunohistochemistry) PMID:41015105
- Kitl: (TS22, RNA in situ) PMID:1714375; (TS21, RNA in situ) PMID:1714375
- Lama3: (TS28, immunohistochemistry) PMID:8081888; (TS24, immunohistochemistry) PMID:8081888; 1 more
- Lamb3: (TS28, RNA in situ) PMID:8081888; (TS28, immunohistochemistry) PMID:8081888
- Lamc2 (laminin, gamma 2): (TS28, RNA in situ) PMID:8081888; (TS28, immunohistochemistry) PMID:8081888
- Lats2: (TS28, knock-in reporter)
- Lef1: (TS23, immunohistochemistry) PMID:21523854
- Lgr4: (TS24, RNA in situ) PMID:24680895
- Lgr5: (TS24, knock-in reporter) PMID:24680895; (TS24, RNA in situ) PMID:24680895
- Lmbr1l: (TS28, knock-in reporter)
- Lmo4: (TS28, knock-in reporter) PMID:15805422; (TS28, immunohistochemistry) PMID:15805422
- Lrp2: (TS23, immunohistochemistry) PMID:26786190
- Ltbp2: (TS23, immunohistochemistry) PMID:19361779
- Map7: (TS26, RNA in situ) PMID:9745708
- Mapkapk2: (TS28, knock-in reporter)
- Matr3: (TS21, knock-in reporter) PMID:25574029
- Mdk: (TS21, immunohistochemistry) PMID:7867507
- Mecom: (TS22, RNA in situ) PMID:1893871; (TS28, RNA in situ) PMID:1893871
- Meg3: (TS22, RNA in situ) PMID:9626496
- Met: (TS22, RNA in situ) PMID:8408200
- Mif: (TS28, immunohistochemistry) PMID:10473131; (TS23, immunohistochemistry) PMID:10473131; 2 more
- Mir130a (microRNA 130a): (TS26, RNA in situ) PMID:21486751
- Mki67: (TS27, immunohistochemistry) PMID:21949185; (TS24, immunohistochemistry) PMID:39417621
- Mmp2: (TS22, RNA in situ) PMID:1373140
- Mtmr2: (TS28, knock-in reporter)
- Mtss1 (MTSS I-BAR domain containing 1): (TS25, RNA in situ) PMID:21406566
- Myc: (TS24, RNA in situ) PMID:2911736
- Mycn: (TS22, RNA in situ) PMID:7990960
- Myot: (TS21, RNA in situ) PMID:11335118
- Napsa: (TS23, RNA in situ) PMID:11575428
- Ndrg1: (TS22, RNA in situ) PMID:10581191
- Ndrg2 (N-myc downstream regulated gene 2): (TS22, RNA in situ) PMID:10581191; (TS28, immunohistochemistry) PMID:16520977; 1 more
- Nek1: (TS24, immunohistochemistry) PMID:25030234
- Nek8: (TS26, immunohistochemistry) PMID:18189147; (TS27, immunohistochemistry) PMID:18189147; 3 more
- Nfe2l2: (TS24, RNA in situ) PMID:8943040
- Nid1: (TS22, immunohistochemistry) PMID:7925005
- Nme1: (TS22, knock-in reporter) PMID:12848338
- Notch1: (TS21, RNA in situ) PMID:15882997
- Notch2: (TS21, RNA in situ) PMID:15882997
- Nr3c1: (TS24, immunohistochemistry) PMID:40247090; (TS22, immunohistochemistry) PMID:40247090
- Nsdhl: (TS22, immunohistochemistry) PMID:19631568
- Pcdhg: (TS27, immunohistochemistry) PMID:19956686
- Pcnt: (TS21, immunohistochemistry) PMID:16534625
- Pecam1: (TS24, immunohistochemistry) PMID:12095915
- Pkd1: (TS28, RNA in situ) PMID:10781953; (TS23, knock-in reporter) PMID:11593033; 3 more
- Pkd2 (polycystin 2, transient receptor potential cation channel): (TS22, immunohistochemistry) PMID:10770959
- Pkhd1: (TS23, RNA in situ) PMID:12191969; (TS24, RNA in situ) PMID:12191969; 2 more
- Plac1: (TS23, immunohistochemistry) PMID:24014101
- Ppard: (TS28, knock-in reporter)
- Ppm1f: (TS28, knock-in reporter)
- Ppm1g: (TS28, knock-in reporter)
- Prkcz: (TS21, immunohistochemistry) PMID:24852369
- Prnp: (TS26, immunohistochemistry) PMID:19760599
- Prox1: (TS24, immunohistochemistry) PMID:31808745; (TS26, immunohistochemistry) PMID:31808745
- Ptma (prothymosin alpha): (TS26, RNA in situ) PMID:8866647
- Ptn: (TS21, immunohistochemistry) PMID:7867507
- Rab17: (TS28, immunohistochemistry) PMID:8486736
- S100g (S100 calcium binding protein G): (TS22, immunohistochemistry) PMID:1286620
- Saa2: (TS22, immunohistochemistry) PMID:19321596
- Samd9l (sterile alpha motif domain containing 9-like): (TS28, immunohistochemistry) PMID:21412262
- Selenop: (TS25, RNA in situ) PMID:18956332; (TS22, RNA in situ) PMID:18956332; 4 more
- Serpina5: (TS22, RNA in situ) PMID:20229239
- Shc4: (TS25, immunohistochemistry) PMID:21117147
- Sim1: (TS24, RNA in situ) PMID:8812055
- Sim2: (TS24, RNA in situ) PMID:8812055; (TS28, RNA in situ) PMID:8661115
- Sirt1: (TS22, immunohistochemistry) PMID:21054562; (TS28, immunohistochemistry) PMID:21054562
- Sirt3 (sirtuin 3): (TS26, immunohistochemistry) PMID:34880332; (TS26, RNA in situ) PMID:34880332
- Slc12a1 (solute carrier family 12, member 1): (TS24, RNA in situ) PMID:7573490
- Slc22a12: (TS28, knock-in reporter)
- Slc22a6: (TS28, knock-in reporter)
- Slc40a1: (TS28, knock-in reporter)
- Smoc2: (TS28, immunohistochemistry) PMID:18582461
- Sod1: (TS21, RNA in situ) PMID:17786570; (TS24, immunohistochemistry) PMID:18716442; 6 more
- Sod2: (TS22, RNA in situ) PMID:21710439; (TS22, immunohistochemistry) PMID:21710439; 9 more
- Sod3 (superoxide dismutase 3, extracellular): (TS26, RNA in situ) PMID:21156216; (TS24, RNA in situ) PMID:21156216; 4 more
- Sorl1: (TS22, RNA in situ) PMID:9510025
- Sostdc1: (TS27, knock-in reporter) PMID:17943079
- Spp1: (TS24, RNA in situ) PMID:3339096; (TS26, RNA in situ) PMID:3339096
- Ssc5d: (TS28, immunohistochemistry) PMID:21217009
- Stip1: (TS26, immunohistochemistry) PMID:19760599
- Sulf1: (TS28, RNA in situ) PMID:17593974
- Tacstd2: (TS22, RNA in situ) PMID:15556938
- Tec: (TS26, RNA in situ) PMID:9419413
- Tfap2b: (TS21, RNA in situ)
- Tff3: (TS22, immunohistochemistry) PMID:28485250
- Tgfb1: (TS25, immunohistochemistry) PMID:1955457; (TS23, immunohistochemistry) PMID:1955457; 2 more
- Tgfb2: (TS22, RNA in situ) PMID:2015789; (TS25, immunohistochemistry) PMID:1955457; 3 more
- Tgfb3: (TS23, immunohistochemistry) PMID:1955457; (TS22, immunohistochemistry) PMID:1955457; 2 more
- Tgfbr1: (TS28, knock-in reporter)
- Tjp1: (TS28, immunohistochemistry) PMID:17195181
- Tmem47: (TS28, immunohistochemistry) PMID:17195181
- Trpm6: (TS28, RNA in situ) PMID:25692682
- Trpm7: (TS28, RNA in situ) PMID:25692682
- Tspan8: (TS22, RNA in situ) PMID:15556938
- Uri1: (TS23, immunohistochemistry) PMID:9878255
- Vangl2: (TS24, immunohistochemistry) PMID:20534871; (TS21, immunohistochemistry) PMID:40101650
- Vbp1: (TS28, RNA in situ) PMID:9931330
- Vegfa: (TS24, immunohistochemistry) PMID:41015105
- Vtn: (TS26, immunohistochemistry) PMID:19760599
- Vwa2: (TS27, immunohistochemistry) PMID:19651211
- Wt1: (TS22, RNA in situ) PMID:7990960
- Wwtr1: (TS28, immunohistochemistry) PMID:17251353
- Ywhae (tyrosine 3-monooxygenase/tryptophan 5-monooxygenase activation protein, epsilon polypeptide): (TS23, RNA in situ) PMID:7750640
- Zfp260 (zinc finger protein 260): (TS22, immunohistochemistry) PMID:16166646
